# aleukemic leukemia

Organism: Homo sapiens
Source: Harmonizome dataset DISEASES Text-mining Gene-Disease Association Evidence Scores
Set type: disease
Association: gene-disease associations from automated text-mining of biomedical literature
Measurement: association by text-mining

A leukemia that arises from changes in the tissues forming white blood cells and characterized by a normal or decreased number of white blood cells in the circulating blood. (Human Disease Ontology, DOID_6004)

Genes (20):
- ITGAX (integrin subunit alpha X)
- LYZ (lysozyme)
- RARA (retinoic acid receptor alpha)
- HAVCR1 (hepatitis A virus cellular receptor 1)
- MYH11 (myosin heavy chain 11)
- OAT (ornithine aminotransferase)
- NCAM1 (neural cell adhesion molecule 1)
- NPM1 (nucleophosmin 1)
- CD22 (CD22 molecule)
- MPO (myeloperoxidase)
- LCK (LCK proto-oncogene, Src family tyrosine kinase)
- CD7 (CD7 molecule)
- FUT4 (fucosyltransferase 4)
- CD33 (CD33 molecule)
- B3GAT1 (beta-1,3-glucuronyltransferase 1)
- FLT3 (fms related receptor tyrosine kinase 3)
- CD34 (CD34 molecule)
- DNTT (DNA nucleotidylexotransferase)
- ITGA2B (integrin subunit alpha 2b)
- CD68 (CD68 molecule)
